Disease: multiple synostoses syndrome
Species: Mus musculus
Database: Alliance of Genome Resources disease annotations
Description: A dysostosis that is characterized by characterized by multiple joint fusions, usually commencing in the hands, conductive deafness, and characteristic facial features, including a broad, tubular-shaped nose and a thin upper vermilion.
Identifier: DOID:0050794
Parent terms: is a autosomal dominant disease; is a synostosis; is a syndrome
Child terms with annotated genes: multiple synostoses syndrome 1 (2); multiple synostoses syndrome 2 (1); multiple synostoses syndrome 3 (1); multiple synostoses syndrome 4 (1)
Evidence codes: TAS traceable author statement

Associated genes (2):
- Gdf5 (growth differentiation factor 5): implicated, TAS (Gdf5<Bp-5J>)
- Fgf9 (fibroblast growth factor 9): implicated, TAS (Fgf9<tm1Zgwg>) PMID:28169396

Further genes annotated to more specific terms (2):
Nog, Gdf6
